Organism: Homo sapiens
Source: Harmonizome dataset DrugBank Drug Targets
Set type: drug
Association: protein-drug associations by manual literature curation
Measurement: association by literature curation

Genes (7):
ABCC2, CYSLTR1, IL5, MUC2, NFKB1, RNASE3, TNF

Gene set: Pranlukast
Link: http://www.drugbank.ca/drugs/DB01411
